# hsa-miR-765

Organism: Homo sapiens
Source: Harmonizome dataset TargetScan Predicted Conserved microRNA Targets
Set type: microRNA
Association: target gene-microRNA associations predicted using conserved miRNA seed sequences
Measurement: association by computational motif search

microRNA 765. microRNAs (miRNAs) are short (20-24 nt) non-coding RNAs that are involved in post-transcriptional regulation of gene expression in multicellular organisms by affecting both the stability and translation of mRNAs. miRNAs are transcribed by RNA polymerase II as part of capped and polyadenylated primary transcripts (pri-miRNAs) that can be either protein-coding or non-coding. The primary transcript is cleaved by the Drosha ribonuclease III enzyme to produce an approximately 70-nt stem-loop precursor miRNA (pre-miRNA), which is further cleaved by the cytoplasmic Dicer ribonuclease to generate the mature miRNA and antisense miRNA star (miRNA*) products. The mature miRNA is incorporated into a RNA-induced silencing complex (RISC), which recognizes target mRNAs through imperfect base pairing with the miRNA and most commonly results in translational inhibition or destabilization of the target mRNA. The RefSeq represents the predicted microRNA stem-loop. [provided by RefSeq, Sep 2009] (NCBI Entrez Gene Database, 768220)

Genes (313):
MYO1A, SYPL2, TBC1D22B, NUTF2, PLP2, HOMER1, CSF1R, CHRDL1, SPOPL, MSR1, GPATCH1, GPC3, PPP2R3A, ZNF512, RAD54B, HARS2, PPP1R12B, ANKRD40, SYTL2, PCDHGA1, PCDHGA3, PCDHGA2, PCDHGA8, GCN1, TANC2,
PCDHGA10, PCDHGA6, PCDHGA12, PCDHGB2, PCDHGB1, PCDHGB7, PCDHGB6, PCDHGB5, PCDHGB3, PCDHGB4, PCDHGA5, PCDHGA4, PCDHGA7, SLCO2B1, PCDHGA11, SETBP1, CDK2, PCDHGA9, DENND2C, PCDHGC5, PCDHGC3, PCDHGC4, CCL22, GABRA3, SNX1,
SP6, ST3GAL2, GBF1, DLX3, NOX5, NR2C2AP, MTMR4, CIAPIN1, EGLN2, CNTN2, C1QC, IVNS1ABP, OSR1, NFIX, TRPC5OS, AHDC1, ANKRD45, PACS1, RGS16, NDEL1, GLG1, RNF41, OSM, CD34, LMCD1,
CAPN6, LRRC8A, CBFA2T2, SMYD1, CADM4, THRAP3, POU2F2, PTPRT, RAB6A, AGAP3, DTX1, DYSF, ARID2, PLD4, PRR12, TXLNA, GGA1, MVK, SP2, POLR2F, C1orf94, COL11A2, CDIN1, IKZF4, CACNA1I,
SAMD4B, NUP62, ABI2, DDX31, VDR, TMED10, CALM3, FBXL19, NXN, EID1, NOVA2, RAB2A, GFRA2, SLC2A4, IFITM10, USP7, UBE2H, KCND1, NAV1, DLG3, SCUBE2, RUNX1T1, AHCY, SOCS7, CAMK2D,
TRIM9, PLAC8L1, HIF3A, KAZN, KANK4, HOXC4, CLYBL, LRRN3, PRRX1, THRA, SPTBN4, LINGO1, TIMP3, YBX2, KRT72, FLT1, GLIS2, CALM2, MEX3A, TMEM158, ANTXR1, SEPTIN3, COXFA4L2, CNTFR, DYRK1B,
DIRAS2, KDM5C, GALE, DCAF11, FIGNL2, SCN2B, UNC5B, NCOA5, CCM2L, RANBP10, STAG2, TMPRSS6, PREX1, ABHD14B, USP27X, FXR1, RETREG3, MBD6, DHDDS, LRP4, DOK2, SLC11A1, DMBX1, NDST1, CALU,
KIAA0319L, TLK2, DOK4, SIX3, KCNJ11, TBL1X, TPM3, SDK1, TRERF1, PLCB3, ZNF710, ADAM19, SLC36A1, IER5L, STC2, MSN, GRAMD2A, ZFHX2, CACUL1, PCBP2, HECTD4, COL8A2, ADCYAP1R1, CHST11, FPGS,
FXR2, PSME3IP1, PAX8, TNFAIP8L2-SCNM1, DNAJC13, SEMA4G, SCNM1, HOXC10, BSN, INPP5D, TMEM233, AP2A1, STK4, EFNB3, CLSTN1, YLPM1, RPL13A, IGFBP5, PAQR8, HEPN1, LSAMP, ZDHHC21, PIGK, HEYL, CREB3L2,
RCOR1, TLCD3B, LZTS3, SLC22A17, MFHAS1, JPH2, AGPS, CPLX1, CCDC152, CD300LB, SCAMP5, CUX1, CLSPN, VPS37D, BEAN1, WNT7B, G3BP2, SPTB, DOK6, CALN1, NTRK3, TNS1, RBM33, CELF3, ATXN7L2,
SRSF2, KIF9, MEIS1, AKAP5, ZDHHC9, MMP24, BBC3, PSD4, AGO1, UQCC1, RAB5C, MAML3, MYLK4, RARG, PLEKHM3, SRRM3, VAMP2, MEF2D, NOTCH2NLA, MIDEAS, KSR2, NALF2, GPR173, CAMK2B, HRH3,
IGDCC4, TCF4, HK2, PURB, GUCA1B, KLHL18, QKI, NAA50, RNF222, MIB1, TFDP2, TSPAN18, INKA2, GATAD2B, SSPN, TP53I13, HIC2, FAXC, FOXN3, MAP3K3, ATG13, ANKRD33B, RAP2B, SLC1A2, NFIB,
CACNA1E, SHROOM4, NXPH3, IGF2BP1, DPYSL5, AAK1, GRIK3, ERC1, LASP1, MDGA1, VASH1, TMEM86A, C6orf89

Link: http://www.targetscan.org/cgi-bin/targetscan/vert_70/targetscan.cgi?mirg=hsa-miR-765
